Transcription factor: TWIST1 (twist family bHLH transcription factor 1) (part 3 of 3)
Species: Homo sapiens
Database: UniBind robust binding sites
Method: ChIP-seq peaks with a well-placed motif match, within 1000 bases of a transcription start site; from most of the collection's experiments

Genes with a site, most supported first, continued:
MAGI1, SLC25A26, KBTBD8, AC020655.1, EOGT, ENSG00000244513, MITF, MIR1284, EIF4E3, LINC00877, LINC00870, AC112219.2, AC134508.2, PDZRN3-AS1, PDZRN3, ENSG00000278934, LINC02050, GBE1, LINC03214, ENSG00000277746, VGLL3, CGGBP1, ZNF654, LOC128031834, EPHA3,
ARL13B, PROS1, NSUN3, DHFR2, CRYBG3, ENSG00000282527, RIOX2, CPOX, ENSG00000184220, TBC1D23, AC129803.1, NIT2, TMEM45A, NXPE3, ALCAM, CBLB, ENSG00000288848, AC079382.2, LINC01990, BBX, MYH15, NECTIN3, ENSG00000242242, AC117509.1, TAGLN3,
RMP64, NEPRO-AS1, LINC02044, USF3, ATP6V1A, NAA50, AC108693.2, ZBTB20, AC026341.1, ENSG00000288896, GAP43, LOC105374058, IGSF11, ARHGAP31, ARHGAP31-AS1, ADPRH, ENSG00000272967, ENSG00000289134, POPDC2, LRRC58, BTNL12P, RABL3, GTF2E1, STXBP5L, AC072026.2,
POLQ, GOLGB1, ENSG00000288868, WDR5B, ENSG00000242531, WDR5B-DT, PARP9, DTX3L, SLC49A4, SEMA5B, PDIA5, MIR7110, KALRN, ENSG00000244286, 7SK, MIR5092, SLC12A8, SNX4, OSBPL11, SLC41A3, LOC124909425, ALDH1L1, KLF15, C3orf22, CHCHD6,
PLXNA1, TPRA1, ABTB1, AL449214.1, GATA2, ENSG00000244300, RPN1, ENSG00000243022, ENSG00000290241, ACAD9, ACAD9-DT, CNBP, LOC105374101, HMCES, AC137695.3, PLXND1, TMCC1, GSTO3P, LOC100420298, TMEM108, BFSP2-AS1, TOPBP1, ENSG00000291042, SRPRB, AC080128.2,
MSL2, STAG1, STAG1-DT, SLC35G2, NCK1, NCK1-DT, NME9, FAIM, MRPS22, RBP1, SLC25A36, SPSB4, ENSG00000249540, ZBTB38, ENSG00000288585, LRRC78P, RNF7, ENSG00000285558, TFDP2, TRPC1, AC072028.1, PCOLCE2, AC131210.1, DIPK2A, AC107021.2,
PLOD2, LINC02032, AC092958.4, AC092958.3, AC092958.2, CPB1, GYG1, HPS3, ENSG00000242791, LINC01998, ENSG00000244541, LINC01214, SERP1, SELENOT, SIAH2, ENSG00000289005, ENSG00000242119, MBNL1, AC117394.2, ENSG00000289885, PLCH1, MISO1, KCNAB1, LINC00881, ENSG00000289409,
CCNL1, RNA5SP146, AC092944.1, SHOX2, RSRC1, SCHIP1, PPM1L, ENSG00000260572, LINC01192, LINC01322, BCHE, PDCD10, SERPINI1, AC079822.1, GOLIM4, AC069243.1, ENSG00000206120, AC007849.1, MECOM, ACTRT3, AC078802.1, MYNN, LRRC34, LRRIQ4, SEC62,
FHL1P1, SKIL, SLC7A14-AS1, ENSG00000289233, EIF5A2, AC061708.1, TNIK, ENSG00000279673, PLD1, FNDC3B, NCEH1, AC108667.2, ECT2, TBL1XR1, LINC00578, LOC105374235, ZMAT3, MFN1, USP13, PEX5L, CCDC39-AS1, CCDC39, FXR1, AC125613.1, SOX2-OT,
ENSG00000278026, LINC01206, ATP11B, ENSG00000240063, MCCC1, YEATS2, PARL, RPSAP31, ENSG00000283765, ABCC5-AS1, DVL3, AP2M1, ABCF3, VWA5B2, CAMK2N2, EIF4G1, POLR2H, LINC02069, EHHADH, MAP3K13, SENP2, TRA2B, ETV5, DGKG, ENSG00000226859,
LINC02052, GPS2P2, ENSG00000233565, RPL39L, BCL6, ENSG00000289331, ENSG00000290021, ENSG00000223812, LINC02026, LINC02028, LOC102724877, ENSG00000289385, LINC02037, ENSG00000225742, LINC02048, AC117469.1, ENSG00000214145, CPN2, LINC01972, LINC01968, XXYLT1, MIR3137, AC069213.1, TNK2, ENSG00000289747,
ZDHHC1P1, UBXN7, UBXN7-AS1, ENSG00000232065, PIGX, CEP19, MELTF-AS1, DLG1, ENSG00000289828, FYTTD1, RUBCN, AC139887.1, PCGF3-AS1, ENSG00000289983, IDUA, SPON2, CTBP1-AS, MAEA, AC078852.2, AC078852.1, NSD2, NELFA, ASPNAT, MXD4, ZFYVE28,
CFAP99, RNF4, FAM193A, TNIP2, SH3BP2, ADD1, NOP14, GRK4, HTT, MSANTD1, RGS12, LRPAP1, STX18-IT1, STX18-AS1, CRMP1, ENSG00000289414, JAKMIP1, C4orf50, JAKMIP1-DT, WFS1, MAN2B2, MRFAP1L1, KIAA0232, TBC1D14, TADA2B,
CFAP184, MIR4274, AFAP1, MIR95, ABLIM2, ENSG00000290015, SH3TC1, RNA5SP152, ACOX3, WDR1, NKX3-2, ENSG00000250634, PROM1, LDB2, LCORL, PACRGL, ADGRA3, CCDC149, PI4K2B, ANAPC4, SMIM20, RBPJ, LOC124900179, ARAP2, ARAP2-AS1,
PGM2, ENSG00000248227, TLR6, KLB, LIAS, RPL9, SMIM14, SMIM14-DT, N4BP2, ENSG00000205794, AC095057.2, APBB2, ENSG00000289761, UCHL1, UCHL1-DT, LIMCH1, RPL12P20, AC108050.1, LINC00682, SHISA3, ATP8A1, ENSG00000260519, ATP10D, ENSG00000286294, CORIN,
NFXL1, NIPAL1, CNGA1, TEC, OCIAD1, DCUN1D4, LOC100506444, TMEM165, SRD5A3-AS1, NMU, AC110611.1, CEP135, EXOC1-AS1, CRACD, ENSG00000283156, ENSG00000290817, SRP72, ENSG00000289393, SPMAP2L, ADGRL3, UBA6, UBA6-DT, ENAM-AS1, RUFY3, AC009570.1,
GRSF1, NPFFR2, ADAMTS3, ANKRD17, PPBPP2, EPGN, PARM1-AS1, G3BP2, ENSG00000229717, SDAD1, NUP54, ENSG00000286074, SCARB2, FAM47E, FAM47E-STBD1, SEPTIN11, ENSG00000289586, CCNG2, FRAS1, ANXA3, LOC101928893, BMP2K, BMP2K-DT, ANTXR2, PRDM8,
PRDM8-AS1, ENSG00000284516, ENOPH1, HNRNPDL, SCD5, SEC31A, PLAC8, GPAT3, RNU6-469P, WDFY3, WDFY3-AS2, ARHGAP24, MAPK10, AFF1, C4orf36, HSD17B11, NUDT9, PPM1K, PPM1K-DT, FAM13A, CCSER1, PDLIM5, BMPR1B, RAP1GDS1, ENSG00000214559,
ENSG00000289532, TSPAN5, ENSG00000260641, EIF4E, METAP1, MTTP, TRMT10A, AC097459.1, PPP3CA, PPP3CA-DT, SLC39A8, NFKB1, AF213884.3, UBE2D3, ENSG00000246560, CISD2, CXXC4-AS1, CXXC4, GIMD1, DKK2, CYP2U1, CYP2U1-AS1, HADH, ENSG00000249519, LOC105377366,
AP1AR, ENSG00000260526, ZGRF1, LARP7, AC106864.1, ANK2, CAMK2D, ENSG00000251308, NDST3, SNHG8, SNORA24, PRSS12, SEC24D, PDE5A, MAD2L1, ENSG00000250938, PRDM5, ANXA5, BBS12, ENSG00000224786, AFG2A, NUDT6, SPRY1, AC133530.1, FAT4,
ENSG00000249795, INTU, MFSD8, ABHD18, LARP1B, PGRMC2, LINC02615, LOC101927259, JADE1, LINC02511, SLC7A11, NOCT, ELF2, ENSG00000288785, NDUFC1, NAA15, RAB33B, RAB33B-AS1, ENSG00000145391, AC112236.2, ENSG00000201533, ENSG00000286320, RN7SKP253, ENSG00000290022, SCOC,
ELMOD2, TBC1D9, ENSG00000273472, RNF150, INPP4B, USP38, USP38-DT, AC097658.3, SMARCA5, ENSG00000245112, ANAPC10, ABCE1, ENSG00000285713, SLC10A7, ENSG00000288998, ENSG00000280219, TMEM184C, ENSG00000251298, MIR4799, NR3C2, DCLK2, LRBA, SH3D19, AC080078.1, FBXW7,
AC093599.1, TRIM2, ENSG00000288637, TMEM131L, PLRG1, NPY2R, ENSG00000250538, GUCY1A1, GUCY1B1, AC096736.1, PDGFC, ENSG00000250622, GASK1B-AS1, ETFDH, C4orf46, PPID, NPY5R, TMA16, TRIM61, MSMO1, SPOCK3, DDX60L, PALLD, SH3RF1, ENSG00000289249,
NEK1, ENSG00000229204, ENSG00000198948, AADAT, ENSG00000288776, HAND2, HAND2-AS1, LINC02269, LOC105377543, FBXO8, CEP44, SPATA4, ASB5, AGA-DT, AC108169.1, AC079766.1, WWC2, WWC2-AS2, ING2, ING2-DT, RNU6-335P, STOX2, AC074194.1, CENPU, MIR4455,
AC093824.2, SLC25A4, SNX25, CFAP97, LRP2BP, ANKRD37, UFSP2, CFAP96, CCDC110, ENSG00000249679, SORBS2, TLR3, AC107050.1, EXOC3, ENSG00000221990, BRD9, TRIP13, ENSG00000248949, LOC124900931, NDUFS6, MRPL36, MED10, ENSG00000287031, UBE2QL1, TENT4A,
LINC02236, LINC02226, MIR4458HG, AC091965.1, LOC100419318, ENSG00000248537, LINC02112, MARCHF6, MARCHF6-DT, LINC02212, ANKRD33B, ENSG00000250106, ENSG00000278865, ENSG00000279979, DAP, DAP-DT, DNAH5, OTULINL, FBXL7, RNA5SP178, ZNF622, ENSG00000289112, MYO10, BASP1, BASP1-AS1,
RN7SL58P, CDH18, AC010445.1, ENSG00000250984, C5orf22, DROSHA, RPL5P14, GOLPH3, ENSG00000272086, MTMR12, TARS1, ENSG00000249572, DNAJC21, NADK2, CPLANE1, CPLANE1-AS1, GDNF, DAB2, ENSG00000289699, LINC02104, PRKAA1, ENSG00000288911, C7, OXCT1, ENSG00000248668,
AC008875.3, ENSG00000286656, ENSG00000289206, ENSG00000177738, ENSG00000251131, NNT, ENSG00000248092, MRPS30, MRPS30-DT, ISL1, ISL1-DT, PELO, ITGA1, PELO-AS1, ARL15, ENSG00000288957, ENSG00000249069, SNX18, CDC20B, MTREX, DHX29, IL31RA, IL6ST, IL6ST-DT, ENSG00000248727,
ENSG00000225940, GPBP1, ENSG00000289152, LOC101928505, PLK2, RAB3C, PDE4D, DEPDC1B, ENSG00000287434, SMIM15, ENSG00000251279, KIF2A, ENSG00000288643, ADAMTS6, MAST4, ENSG00000229666, TILRLS, ENSG00000253801, PIK3R1, ENSG00000248884, AC010280.1, LOC124900198, AC093523.1, CCNB1, AC010273.2,
CENPH, ENSG00000280187, MRPS27, TNPO1, ENSG00000249085, FCHO2, ENSG00000272081, ENSG00000249743, ARHGEF28, LINC01331, FAM169A, ENSG00000271714, HMGCR, AC008897.2, CERT1, POLK, ANKDD1B, POC5, ZBED3-AS1, TBCA, AC108482.1, LHFPL2, ARSB, DMGDH, BHMT2,
ENSG00000250330, JMY, HOMER1, TENT2, ENSG00000251675, LOC124900204, MSH3, DHFR, ZCCHC9, CKMT2-AS1, AC026726.1, RPL5P16, ENSG00000251552, EDIL3, EDIL3-DT, RASA1, ENSG00000289462, MEF2C, POLR3G, MBLAC2, LYSMD3, AC123595.1, AC123595.2, LUCAT1, RPS18P7,
ARRDC3-AS1, MIR2277, ENSG00000287180, ARSK, SKIC3, GPR150, RFESD, RHOBTB3, AC008840.1, ELL2, AC104123.1, CAST, ERAP1, LNPEP, AC009126.1, LIX1, RIOK2, AC008883.3, RGMB, RGMB-AS1, FAM174A, FAM174A-DT, ST8SIA4, ENSG00000289912, SLCO4C1,
PAM, MACIR, EFNA5, FBXL17, ENSG00000286503, SLC25A46, NREP-AS1, NREP, EPB41L4A-AS3, APC, SRP19, REEP5, MCC, YTHDC2, KCNN2, TRIM36, CCDC112, LOC105379130, ATG12, AP3S1, LVRN, SEMA6A, SEMA6A-AS2, DMXL1, ENSG00000249494,
HSD17B4, ZNF474-AS1, SNX24, CSNK1G3, ENSG00000288766, LOC107986448, ENSG00000249112, LINC02240, AC116362.2, ENSG00000248752, ALDH7A1, LMNB1, LMNB1-DT, PRRC1, ISOC1, ADAMTS19, ENSG00000249421, CHSY3, CDC42SE2, ACSL6, MIR3936, ENSG00000197536, ENSG00000283782, LINC02863, RAD50,
KIF3A, SEPTIN8, SHROOM1, GDF9, UQCRQ, AFF4, AFF4-DT, LOC105379178, ENSG00000288758, ENSG00000280104, WSPAR, XTBD1, JADE2, DDX46, TXNDC15, PCBD2, ENSG00000279799, PITX1-AS1, TGFBI, SMAD5, ENSG00000274934, ENSG00000275646, ENSG00000277524, HNRNPA0, NME5,
BRD8, KIF20A, CDC23, ENSG00000120709, CDC25C, REEP2, EGR1, ENSG00000289267, ETF1, ENSG00000289155, SIL1, RNU6-572P, SPATA24, DNAJC18, ENSG00000249689, AC113361.1, AC008667.1, PSD2-AS1, NRG2, PURA, CYSTM1, EIF4EBP3, APBB3, SLC35A4, MIR6831,
TMCO6, WDR55, PCDHA8, PCDHAC1, PCDHAC2, AC010223.1, ENSG00000288892, DIAPH1, RELL2, ENSG00000289478, AC005753.3, PCDH1, PCDH12, ENSG00000274721, ENSG00000277968, SPRY4, LINC01844, PRELID2, LARS1, PPP2R2B, JAKMIP2, AFAP1L1, PCYOX1L, ENSG00000253618, ENSG00000249669,
CSNK1A1, CSF1R, PDGFRB, CAMK2A, NDST1, SYNPO, ENSG00000253852, MYOZ3, PDGFRL2P, SLC36A1, SPARC, HAND1, AC026688.2, MIR3141, LARP1, CNOT8, GEMIN5, HAVCR2, MED7, AC008676.1, ENSG00000254336, AC025437.4, AC025437.5, LOC124901122, PWWP2A,
FABP6, C1QTNF2, MAT2B, LOC101927908, ENSG00000253660, ENSG00000253978, PANK3, ENSG00000254192, SLIT3, TLX3, NPM1, FGF18, UBTD2, LINC01944, NEURL1B, DUSP1, LOC105377730, ENSG00000289170, ERGIC1, RNA5SP200, STC2, BOD1, LINC01484, LOC107986482, CPEB4,
NSG2, AC025752.1, SFXN1, KIAA1191, CLTB, RNF44, AC113391.2, UNC5A, UIMC1, NSD1, MXD3, GRK6, PRR7, ENSG00000246334, DBN1, ENSG00000248996, DOK3, DDX41, B4GALT7, CLK4, ZNF354A, ZFP2, ZNF354C, ADAMTS2, RUFY1,
CANX, MAML1, MGAT4B, SQSTM1, MRNIP, MRNIP-DT, TBC1D9B, ENSG00000285865, MAPK9, MAPK9-DT, GFPT2, CNOT6, MGAT1, ENSG00000280161, ZFP62, AC008443.4, AC008443.9, TRIM41, MIR4638, ENSG00000233937, TRIM52, ENSG00000248275, GMDS, GMDS-DT, ENSG00000280423,
WRNIP1, MYLK4, SERPINB1, ENSG00000230438, LINC01011, NQO2, NQO2-AS1, ENSG00000271361, ENSG00000288612, RIPK1, ENSG00000272277, TUBB2A, LINC02525, ENSG00000288840, AL138831.2, ENSG00000288904, ECI2, ECI2-DT, AL136309.4, LYRM4-AS1, AL359643.2, FARS2-AS1, ENSG00000279368, ENSG00000230570, EEF1E1,
LOC105374910, ENSG00000265818, ENSG00000285219, RNU6ATAC21P, SYCP2L, SMIM13, HIVEP1, GFOD1, ENSG00000237786, SIRT5, NOL7, ENSG00000261071, ENSG00000286316, RANBP9, ENSG00000285639, LINC01108, RNU6-1114P, GMPR, TPMT, KDM1B, RNF144B, LNC-LBCS, E2F3, AL512380.1, ENSG00000260455,
LOC105374971, NGRNP4, PRL, NRSN1, C6orf62, ENSG00000288851, LINC02828, RIPOR2, AL160400.1, CMAHP, ENSG00000219681, CARMIL1, SLC17A2, LINC02980, H3C1, ENSG00000234816, H2BC3, H2AC6, H2BC4, ENSG00000291336, H2BC5, ENSG00000289117, ENSG00000291338, H4C4, HMGN4,
ENSG00000290009, POM121L2, H2AC13, ZNF165, AL121944.1, ZSCAN16, ENSG00000226314, PGBD1, ZSCAN31, ENSG00000289467, ENSG00000290051, ZSCAN23, LEMD2, GRM4, HMGA1, NUDT3, DEF6, FANCE, MIR7111, FKBP5, ARMC12, ENSG00000232909, MAPK14, ETV7, ENSG00000224666,
STK38, MIR3925, CDKN1A, DINOL, CPNE5, C6orf89, MTCH1, PIM1, ENSG00000204110, MDGA1, ZFAND3, ZFAND3-DT, DNAH8, ENSG00000236355, KIF6, LRFN2, ENSG00000237947, NFYA, OARD1, TFEB, CCND3, TAF8, GUCA1A, TRERF1, UBR2,
TBCC, PEX39, PEX6, KLHDC3, MEA1, PTK7, ENSG00000272170, ABCC10, TJAP1, POLR1C, LRRC73, VEGFA, LOC124901321, ENSG00000231881, SCIRT, MYMX, SLC29A1, HSP90AB1, MIR4647, SLC35B2, NFKBIE, AARS2, SPATS1, SUPT3H, RUNX2,
ENSG00000271857, ENPP4, AL035701.1, ENSG00000164393, TFAP2B, MCM3, EFHC1, PAQR8, GSTA4, RN7SK, GCLC, LRRC1, LRRC1-DT, DST, ENSG00000231441, BEND6, ENSG00000219790, ZNF451, PRIM2, ENSG00000289911, PTP4A1, AL135905.1, LOC128125822, SCAT8, EYS,
ENSG00000227706, AL713998.4, ADGRB3, ENSG00000230910, LOC127898563, FAM135A, FAM135A-AS1, SMAP1, LOC124901508, LINC00472, RIMS1, KCNQ5, ENSG00000285844, MIR4282, KCNQ5-AS1, EEF1A1, COL12A1, LOC124901509, AL591030.1, IRAK1BP1, ENSG00000235357, BCKDHB, AL359715.1, ENSG00000279022, TPBG,
ENSG00000286875, PGM3, RWDD2A, ME1, PRSS35, RIPPLY2, AL139232.1, PKMP3, SNHG5, ENSG00000220831, ZNF292, ORC3, RARS2, LOC124901528, GJA10, BACH2, ENSG00000260271, RPL5P19, AL138731.1, POU3F2, FBXL4, PNISR, ENSG00000228506, GRIK2, ENSG00000218173,
HACE1, ENSG00000271099, PRDM1, BEND3, SOBP, SEC63, ENSG00000272476, OSTM1-AS1, FOXO3, Z95118.2, CD164, AL359711.2, GPR6, LOC105377940, ENSG00000217041, CDK19, AMD1, SLC16A10, TRAF3IP2, FYN, FYN-DT, Z99289.2, ENSG00000281613, FCF1P10, ENSG00000289198,
MARCKS, ENSG00000228624, HS3ST5, TSPYL1, DSE, TRAPPC3L, CALHM5, RWDD1, ENSG00000289304, DCBLD1, SLC35F1, CEP85L, MCM9, AL137009.1, FAM184A, ENSG00000218180, RNF217-AS1, HDDC2, NCOA7, TRMT11, RNF146, MTCL3, ENSG00000255330, PTPRK, ENSG00000289190,
ENSG00000226149, TMEM244, L3MBTL3, CCN2, LINC01013, SLC18B1, EYA4, TARID, TBPL1, LOC128092253, AL355881.1, PDE7B, MAP7, MAP7-AS1, PEX7, SLC35D3, HEBP2, ENSG00000215878, REPS1, ENSG00000272446, CITED2, LINC02941, ENSG00000234147, HIVEP2, PEX3,
ADAT2, RNA5SP221, STX11, UTRN, ENSG00000289850, EPM2A, AL023806.1, FBXO30, EPM2A-DT, RAB32, AL138916.1, ENSG00000289851, STXBP5-AS1, STXBP5, UST, TAB2, ZC3H12D, ENSG00000289045, GINM1, LRP11, RAET1E-AS1, AKAP12, ZBTB2, SYNE1-AS1, FBXO5,
AL080276.2, AL590867.1, CNKSR3, LOC101928868, ENSG00000288520, ENSG00000275419, ENSG00000220347, AL355297.2, MIR4466, ZDHHC14, AL117344.2, SYNJ2, SERAC1, GTF2H5, TMEM181, ENSG00000218226, DYNLT1, AL627422.2, RSPH3, TAGAP-AS1, SOD2, WTAP, AL109933.5, ENSG00000286805, DKFZp451B082,
ENSG00000112541, LINC00602, PRR18, LOC107986669, RPS6KA2, RNASET2, ENSG00000249141, WDR27, C6orf120, ENSG00000285733, AL603783.1, PDCD2, AC147651.3, PDGFA, DNAAF5, PRKAR1B, GET4, AC073957.1, GPER1, CHLSN, ZFAND2A, ZFAND2A-DT, MICALL2, ENSG00000225981, INTS1,
TMEM184A, ELFN1-AS1, EIF3B, ENSG00000230914, CHST12, LFNG, MIR4648, BRAT1, LOC107986760, TTYH3, ENSG00000288792, AMZ1, GNA12, FOXK1, AC092428.1, RADIL, MMD2, RBAK, RBAK-RBAKDN, ACTB, AC006483.2, RNF216-IT1, USP42, CYTH3, INTS15,
LOC124901582, RPA3, UMAD1, ENSG00000283549, GLCCI1, ENSG00000271526, AC004879.1, COXFA4, AC007029.1, THSD7A, ARL4A, AC011287.1, ETV1, DGKB, LINC02587, CRPPA, ANKMY2, BZW2, TSPAN13, LOC105375170, AHR, LOC101927609, ENSG00000283321, HDAC9, ITGB8,
ENSG00000290069, CDCA7L, IL6, IL6-AS1, AC005082.1, AC005082.2, GPNMB, MALSU1, IGF2BP3, ENSG00000289109, LINC03007, ENSG00000290106, SKAP2, HOXA-AS3, HIBADH, TAX1BP1, TAX1BP1-AS1, AC004549.1, JAZF1, ENSG00000234336, TRIL, CPVL, CHN2, AC004593.2, ENSG00000225264,
DPY19L2P3, SCRN1, FKBP14, PLEKHA8, MTURN, LOC105375216, ZNRF2, ENSG00000196295, AC005154.3, ENSG00000281039, AQP1, LSM5, AVL9, ENSG00000237004, KBTBD2, RP9P, DPY19L1, ENSG00000287249, TBX20, ENSG00000289335, LINC03013, ANLN, MATCAP2, ELMO1, STARD3NL,
TRGV7, ENSG00000106540, RALA, AC004837.4, CDK13, ENSG00000259826, MPLKIP, SUGCT, GLI3, ENSG00000290065, C7orf25, URGCP, URGCP-MRPS24, DBNL, ENSG00000288746, PGAM2, AC017116.1, MIR6838, POLM, GCK, YKT6, TMED4, AC004938.2, OGDH, ZMIZ2,
PPIA, H2AZ2, H2AZ2-DT, PURB, AC004854.2, CCM2, AC004869.2, AC004870.4, LINC03211, TNS3, UPP1, DDC-AS1, DDC, LOC124900240, VSTM2A, ENSG00000218586, EGFR, ENSG00000280890, VOPP1, MRPS17, PHKG1, ZNF107, ZNF138, ENSG00000282381, CRCP,
ENSG00000290090, TPST1, ENSG00000177418, KCTD7, ENSG00000284461, TMEM248, SBDS, AC069280.2, AUTS2, FZD9, BAZ1B, TBL2, CLDN4, ELN, ELN-AS1, LIMK1, EIF4H, CLIP2, ENSG00000287815, GTF2IRD1, RCC1L, RHBDD2, TMEM120A, STYXL1, MDH2,
SRRM3, HSPB1, ENSG00000289059, ZP3, PTPN12, PHTF2, TMEM60, ENSG00000281008, SEMA3A, SEMA3D, ELAPOR2, DMTF1, DMTF1-AS1, TMEM243, CROT, TP53TG1, ENSG00000273623, ENSG00000276185, ADAM22, SRI, STEAP2, STEAP2-AS1, MTERF1, LOC112267986, AKAP9,
CYP51A1, CYP51A1-AS1, GATAD1, TMBIM7P, PEX1, RBM48, FAM133B, CDK6, VPS50, COL1A2, CASD1, SGCE, ENSG00000231170, SLC25A13, SEM1, LMTK2, BHLHA15, TECPR1, BAIAP2L1, TMEM130, ZNF789, ZNF394, ZKSCAN5, GJC3, AC004522.3,
ZSCAN21, ZNF3, CASTOR3P, MEPCE, PPP1R35, PPP1R35-AS1, AC092849.2, TSC22D4, ENSG00000184414, ENSG00000289886, PCOLCE, PCOLCE-AS1, POP7, EPHB4, SLC12A9, SLC12A9-AS1, TRIP6, MIR6875, SRRT, TRIM56, SERPINE1, MOGAT3, PLOD3, ZNHIT1, FIS1,
CUX1, ORAI2, AC073517.1, LRRC17, ENSG00000228393, ENSG00000288914, ENSG00000289360, PUS7, ENSG00000243193, DUS4L, COG5, DUS4L-BCAP29, SLC26A4, ENSG00000233705, LAMB1, LOC100421901, ENSG00000226965, LRRN3, IMMP2L, DOCK4, ZNF277, IFRD1, LOC128031837, ENSG00000288640, SAMTOR,
ENSG00000243243, CAV2, CAV2-DT, CAV1, MET, CAPZA2, ENSG00000004866, ST7-OT4, ST7-AS1, ENSG00000273596, ENSG00000277583, ENSG00000288635, AC106873.1, MIR6132, ENSG00000287829, TSPAN12, RNU6-296P, AC073323.1, NDUFA5, ASB15-AS1, TMEM229A, AC006148.1, POT1, ENSG00000224897, ZNF800,
ARF5, SND1, ENSG00000240790, PRRT4, IMPDH1, CCDC136, KCP, TSPAN33, SMKR1, MIR96, MIR183, CPA4, CPA1, COPG2, AC234644.2, MKLN1, LINC-PINT, MKLN1-AS, PODXL, LOC101928782, PLXNA4, CHCHD3, RNU6-92P, EXOC4, RPS15AP23,
ENSG00000273297, AKR1B1, AGBL3, CYREN, AC083862.3, ENSG00000276067, CNOT4, RNU6-223P, CHRM2, CREB3L2, SVOPL, KIAA1549, ZC3HAV1L, LUC7L2, AC083880.1, RNU1-58P, DENND2A, ENSG00000285904, ADCK2, NDUFB2, NDUFB2-AS1, BRAF, TMEM178B, ZYX, FAM131B-AS2,
MIR6892, TCAF1, TPK1, ENSG00000286171, AC073140.2, ZNF398, ZNF425, RN7SL521P, ZNF282, ZNF777, ZNF767P, KRABD3, SSPOP, ATP6V0E2, ATP6V0E2-AS1, REPIN1, ZNF775, ZNF775-AS1, ENSG00000284048, ENSG00000289052, KCNH2, ABCB8, CDK5, SLC4A2, LOC128092247,
AC010973.2, AGAP3, NUB1, PRKAG2, ENSG00000290095, ENSG00000239911, LINC01003, XRCC2, HTR5A, AC099552.5, LOC105375587, RBM33, RBM33-DT, AC009403.2, LMBR1, NCAPG2, ESYT2, DYNC2I1, AC007269.1, ENSG00000288985, MCPH1, MCPH1-DT, ANGPT2, AGPAT5, ENSG00000249898,
PRAG1, AC087269.3, PPP1R3B, ENSG00000248538, RP1L1, MIR1322, AF131215.2, XKR6, TDH-AS1, FAM167A, GATA4, NEIL2, FDFT1, CTSB, AC107918.5, DEFB136, AC106845.1, DLC1, ENSG00000253257, FGF20, MICU3, ENSG00000289225, VPS37A, CNOT7, SLC7A2,
ENSG00000277466, AP006248.6, MIR548V, FGL1, PSD3-AS1, PSD3, INTS10, SLC18A1, LZTS1, AC023403.1, NPM2, DMTN, FHIP2B, NUDT18, REEP4, AC105206.1, SORBS3, C8orf58, CCAR2, LOXL2-AS1, ENTPD4, LOC105379327, AC107373.2, NEFL, AC107373.3,
ENSG00000253100, SDAD1P1, PNMA2, DPYSL2, PTK2B, CLU, ENSG00000253560, PBK, LOC100130612, SCARA5, ZNF395, FZD3, EXTL3, KIF13B, AC084262.1, LOC107986935, LOC101929470, AC131254.2, SARAF, AC044849.1, UBXN8, NRG1, POFUT3, TTI2, SNORD13,
LNCMB2, AC124067.1, ENSG00000253181, ADGRA2, EIF4EBP1, DDHD2, AC084024.4, AC087623.3, ENSG00000239218, FGFR1, ZMAT4, AC048387.1, GOLGA7, ANK1, PLAT, IKBKB, IKBKB-DT, DKK4, ENSG00000254131, THAP1, ENSG00000286837, FNTA, POMK, ENSG00000276685, ENSG00000248347,
ENSG00000253817, ENSG00000253330, SPIDR, ENSG00000287959, MCM4, PRKDC, ENSG00000279881, ENSG00000253688, ENSG00000233858, ENSG00000253455, ENSG00000253702, CLXN, ENSG00000286878, SNAI2, ENSG00000288761, PCMTD1, ENSG00000228801, RNU6ATAC32P, XKR4, XKR4-AS1, LYN, RPS20, SNORD54, ENSG00000253603, CHCHD7,
PLAG1, NSMAF, LOC124900267, CHD7, AC022182.1, CLVS1, ASPH, MIR4470, GGH, MIR124-2HG, CYP7B1, AC104232.3, MTFR1, PDE7A, ENSG00000272192, AC084082.1, RRS1, RRS1-DT, ENSG00000253623, VCPIP1, C8orf44-SGK3, SGK3, MCMDC2, LINC01603, SLCO5A1,
SLCO5A1-AS1, RNU1-101P, TRAM1, LACTB2-AS1, EYA1, TERF1, RDH10-AS1, STAU2-AS1, STAU2, UBE2W, ENSG00000258677, ENSG00000286113, ELOC, PI15, ENSG00000270866, LINC01109, ENSG00000276673, PKIA, IL7, ENSG00000285744, STMN2, LOC124902076, LOC101927040, MRPS28, TPD52,
RPS5P5, ZBTB10, AC009812.1, RN7SL107P, AC012533.1, PAG1, ENSG00000290914, ZFAND1, SNX16, LINC02235, E2F5, AC011773.1, ENSG00000260493, RBIS, CPNE3, RMDN1, TMEM64, LOC124906712, ENSG00000254182, NECAB1, PIP4P2, LRRC69, RN7SKP231, RUNX1T1, ENSG00000253118,
FLJ46284, AC016885.2, CIBAR1, CIBAR1-DT, AC084346.1, PDP1, MIR378D2HG, ENSG00000275386, CDH17, DPY19L4, INTS8, NDUFAF6, CCNE2, TP53INP1, PTDSS1, SDC2, MTDH, LAPTM4B, RPL30, ENSG00000288752, VPS13B, VPS13B-DT, ENSG00000253912, COX6C, AC105328.1,
POLR2K, LOC124901990, AP000424.2, YWHAZ, SLEAR, ENSG00000202360, ZNF706, AP001330.1, RRM2B, ENSG00000246263, KLF10, LOC101927245, ENSG00000253669, AZIN1, ENSG00000289653, ENSG00000253320, BAALC, ENSG00000236939, AC025370.1, CTHRC1, RIMS2, DCSTAMP, AP000428.2, ANGPT1, TMEM74,
EBAG9, EBAG9UORF, SYBU, ENSG00000248050, MTCO1P47, CSMD3, AC055788.1, EIF3H, UTP23, DSCC1, DEPTOR, ENSG00000245330, SNTB1-AS2, ENSG00000253819, AC016405.2, C8orf76, ATAD2, NTAQ1, FBXO32, FER1L6-AS1, SQLE, SQLE-DT, WASHC5-AS1, TRIB1, PVT1,
ENSG00000278324, MIR1207, CYRIB, ENSG00000253720, LOC124902026, ASAP1, NDRG1, LOC101927845, KHDRBS3, AC040914.1, KCNK9, ENSG00000274064, TRAPPC9, CHRAC1, PTK2, DENND3-AS1, DENND3, LINC00051, LOC101928087, ENSG00000289411, LY6K, SLURP2, MINCR, ZNF696, ENSG00000272172,
TOP1MT, MAFA, NRBP2, PLEC, ENSG00000204791, MROH1, DGAT1, VPS28, TONSL, KIFC2, TMEM276, PPP1R16A, GPT, ZNF34, COMMD5, KANK1, SMARCA2, RN7SL592P, GLIS3, ENSG00000228322, PLPP6, CDC37L1, CDC37L1-DT, RCL1, CD274,
PDCD1LG2, INCR1, ERMP1, UHRF2, ENSG00000233367, KDM4C, AL161443.1, TYRP1, LURAP1L, LURAP1L-AS1, MPDZ, ENSG00000288556, ENSG00000288876, AL137017.1, ENSG00000237137, ENSG00000215237, ENSG00000291185, TTC39B, BNC2, HAUS6, RPS6, ENSG00000231909, IFNW1, MIR31HG, MTAP,
ENSG00000264545, CDKN2A, CDKN2B-AS1, AL449423.1, ENSG00000277653, DMRTA1, LINC01239, ELAVL2, AL161628.1, CAAP1, IFT74, IFT74-AS1, ACO1, RIGI, TZMP1, DNAJA1, APTX, B4GALT1, SPINK4, CHMP5, BAG1, NFX1, AQP3, RNU4ATAC11P, UBAP2,
RN7SKP114, ENSG00000288949, UBAP1, KIF24, MYORG, DNAI1, FAM219A, SIGMAR1, GALT, ENSG00000258728, IL11RA, VCP, FANCG, PIGO, PIGO-AS1, ATOSB, CA9, SPAG8, TMEM8B, HINT2, HRCT1, GLIPR2, GNE, RNF38, FBXO10,
FRMPD1, SLC25A51, SHB, ENSG00000223716, ALDH1B1, TJP2, APBA1, AL162412.1, KLF9, ENSG00000289159, ABHD17B, C9orf85, ZFAND5, ENSG00000288865, TRPM6, NMRK1, PCSK5, H3P32, PCA3, PSAT1, AL162726.1, RASEF, AL499602.1, ENSG00000237529, FRMD3,
IDNK, NTRK2, AGTPBP1, AL161447.2, ISCA1, TUT7, GAS1, DAPK1, CTSL, ENSG00000287750, LINC02843, MIR4289, AL390791.1, S1PR3, CKS2, MIR3153, SECISBP2, ENSG00000231799, GADD45G, ENSG00000285907, BX470209.2, ROR2, ENSG00000225511, ENSG00000290644, ENSG00000290645,
CENPP, NOL8, ENSG00000229530, MIR4670, BICD2, FGD3, CARD19, LOC101927993, NINJ1, WNK2, ENSG00000204352, ENSG00000290685, FAM120A, FAM120AOS, MIRLET7A1HG, AL161729.2, PTCH1, AL161729.1, LOC158434, ZNF367, AL133477.3, CDC14B, CCDC180, TMOD1, TSTD2,
NCBP1, ANP32B, NANS, CORO2A, TBC1D2, RN7SL794P, SEC61B, ALG2, NR4A3, ALDOB, ENSG00000270982, PGAP4, GRIN3A, LOC100128906, CT70, SLC44A1, TMEM38B, ENSG00000234323, RAD23B, KLF4, ENSG00000230030, CTNNAL1, PALM2AKAP2, TXN, SVEP1,
ENSG00000232896, ZNF483, DNAJC25, DNAJC25-GNG10, LRRC37A5P, GNG10, SHOC1, UGCG, ENSG00000259953, SUSD1, ENSG00000225513, INIP, SNX30, SNX30-DT, SLC31A2, RGS3, ENSG00000282897, TMEM268, TNC, ENSG00000234692, TRIM32, ASTN2, SNORA70C, RPL10P3, RN7SKP125,
PHF19, TRAF1, C5, CNTRL, RAB14, GSN, AL513122.2, STOM, LOC102723324, GGTA1, DAB2IP, NDUFA8, MORN5, RBM18, MRRF, PTGS1, ZBTB6, ADGRD2, MIR181A2HG, NR6A1, WDR38, ARPC5L, ENSG00000289285, GOLGA1, HSPA5,
HSPA5-DT, AL589923.1, LOC101929116, AL356309.2, ZBTB34, RALGPS1, ANGPTL2, LRSAM1, NIBAN2, STXBP1, CFAP157, PTRH1, SH2D3C, AL162586.2, FPGS, ENG, MIR4672, ST6GALNAC6, ST6GALNAC6-1, DPM2, LOC124902280, SLC25A25, NAIF1, PTGES2, PTGES2-DT,
BBLN, CIZ1, MIR199B, MIR3154, GOLGA2, SWI5, SLC27A4, URM1, CERCAM, ODF2, SET, ZDHHC12, ENSG00000223478, ENDOG, KYAT1, PHYHD1, SH3GLB2, DOLPP1, AL592211.2, CRAT, PTPA, ENSG00000204055, IER5L, LOC124900275, AL391056.2,
NTMT1, ASB6, PTGES, UBE2V1P4, AL158207.2, NCS1, HMCN2, RN7SL665P, ASS1, ENSG00000289933, FUBP3, EXOSC2, FIBCD1, FAM78A, PLPP7, ENSG00000289000, PRRC2B, SETX, BARHL1, GTF3C4, DDX31, RALGDS, SURF1, SURF2, SURF4,
STKLD1, SLC2A6, ADAMTSL2, FAM163B, AC002101.1, DBH, SARDH, VAV2, BRD3OS, WDR5, ENSG00000273249, RXRA, MIR4669, AL669970.2, LOC124902301, OLFM1, PPP1R26, LOC101928525, KCNT1, CAMSAP1, ENSG00000238058, NACC2, LINC02846, TMEM250, CCDC187,
GPSM1, DKFZP434A062, SEC16A, DIPK1B, SNHG7, SNORA17A, SNORA17B, ENSG00000281808, MIR6722, ENSG00000204003, LCN6, TMEM141, ENSG00000272896, CCDC183, ENSG00000272679, ENSG00000273066, EDF1, LCNL1, ENSG00000148362, CLIC3, ABCA2, LINC02908, FUT7, NPDC1, SAPCD2,
UAP1L1, MAN1B1, MAN1B1-DT, GRIN1, SSNA1, ANAPC2, TUBB4B, TOR4A, ENTPD8, NSMF, PNPLA7, DPH7, MT-TT, MT-TP, ENSG00000228459, STS, PUDP, MIR4767, CLCN4, MID1, TCEANC, RAB9A, TRAPPC2, GEMIN8, MOSPD2,
FANCB, PIR, CLTRN, ENSG00000285602, CA5BP1, GRPR, REPS2, CDKL5, PPEF1, PDHA1, SH3KBP1, MIR23C, ACOT9, CXorf58, APOO, RNA5SP500, GK, DMD, CFAP47, SRPX, ENSG00000238123, AL592164.2, LINC03053, BCOR, ATP6AP2,
USP9X, ENSG00000233033, RP2, ENSG00000288759, NDUFB11, RBM10, UBA1, USP11, AL591503.1, ZNF41, TIMP1, SYN1, ZNF182, SPACA5, ZNF630, AC244636.3, RBM3, AC115618.1, SUV39H1, AC231533.1, HDAC6, PQBP1, TIMM17B, SLC35A2, PIM2,
PLP2, USP27X-DT, USP27X, MAGED1, GPR173, IQSEC2, HUWE1, TSR2, TRO, APEX2, MAGEH1, MIR4536-2, MIR4536-1, ENSG00000288739, USP51, SPIN4, ARHGEF9, LOC128031833, AMER1, ZC3H12B, ZC4H2, STARD8, EFNB1, IGBP1, KIF4A,
PDZD11, LOC105373244, NONO, ENSG00000196933, RPS4X, CITED1, PHKA1, XIST, ENSG00000278039, FTX, ENSG00000277922, PBDC1, SH3BGRL, HMGN5, MIR548I4, APOOL, ZNF711, SATL1, KLHL4, GLA, HNRNPH2, ARMCX4, ARMCX5, ARMCX5-GPRASP2, TCEAL3,
RAB9B, ENSG00000288597, MORC4, ENSG00000289923, TSC22D3, PSMD10, ATG4A, PAK3, DCX, ENSG00000220541, PLS3, WDR44, IL13RA1, SEPTIN6, ENSG00000279601, UPF3B, LAMP2, CUL4B, MEMO1P4, CHCHD2P1, XIAP, STAG2, ENSG00000232412, APLN, XPNPEP2,
ZDHHC9, UTP14A, RAB33A, FRMD7, RAP2C, RAP2C-AS1, MBNL3, LINC00629, PABIR3, PABIR2, MOSPD1, RTL8B, ZNF449, FHL1, MAP7D3, ARHGEF6, EOLA1-DT, EOLA2, EOLA2-DT, MTMR1, HMGB3, GABRQ, LOC124905237, BGN, HAUS7,
SRPK3, IDH3G, SSR4, L1CAM, AVPR2, EMD, RPL10, AC245140.2, DNASE1L1, TAFAZZIN, FAM50A, PLXNA3, LAGE3, UBL4A, FAM3A, IKBKG, GAB3, DKC1, EEF1A1P31, FUNDC2, RAB39B, CLIC2
